Organism: Danio rerio
Source: Alliance of Genome Resources curated wild-type expression
Aspect: zebrafish anatomy

Genes expressed here (13):
- auts2a (activator of transcription and developmental regulator AUTS2 a): (Juvenile:Days 30-44, RNA in situ) PMID:28626003
- cadm1a (cell adhesion molecule 1a): (Adult, RNA in situ) PMID:18095341
- cadm1b (cell adhesion molecule 1b): (Adult, RNA in situ) PMID:18095341
- cadm2a (cell adhesion molecule 2a): (Adult, RNA in situ) PMID:18095341
- cadm2b (cell adhesion molecule 2b): (Adult, RNA in situ) PMID:18095341
- cadm3 (cell adhesion molecule 3): (Adult, RNA in situ) PMID:18095341
- cadm4 (cell adhesion molecule 4): (Adult, RNA in situ) PMID:18095341
- fbrsl1 (fibrosin like 1): (Juvenile:Days 30-44, RNA in situ) PMID:28626003
- gdnfa (glial cell derived neurotrophic factor a): (Adult, immunohistochemistry) PMID:18072082
- kiss1ra (KISS1 receptor a): (Adult, immunohistochemistry) PMID:31471710
- pcdh17 (protocadherin 17): (Adult, RNA in situ) PMID:25612302
- pcdh19 (protocadherin 19): (Adult, RNA in situ) PMID:25612302
- prok2 (prokineticin 2): (Adult, RNA in situ) PMID:20102264

Structure: caudal octavolateralis nucleus
Hindbrain nucleus which is part of the medulla oblongata and is a mechanoreceptive area along with the medial octavolateralis nucleus. It is smaller than the medial octavolateralis nucleus and is located lateral to the facial and vagal lobes of the medulla oblongata. From Neuroanatomy of the Zebrafish Brain.
Identifier: ZFA:0000480
Synonyms: nucleus octavolateralis caudalis
Parent terms: is a lateral line sensory nucleus
